Organism: Homo sapiens
Source: TFLink, small- and large-scale evidence (part 2 of 5)

Targets, continued:
IER2, ADGRG3, PRAG1, IDH3A, RPUSD3, PROX1, COL1A2, HTRA4, PFN4, SGSM2, ADRA2A, FAAP100, TRAJ4, RANGRF, HCRTR2, PRSS22, ZNF699, TMEM37, NFS1, STAT1, ALLC, GPM6A, HSD17B12, NCOA6, FGFR4,
PARD6B, TAF6L, RWDD3, EVA1A, LEMD2, CRTC1, CCR1, TRAPPC3, PLAA, SLC8A2, ADAM22, TNFSF12, ENTREP2, PPP2R5A, ELOVL1, NOMO1, SMIM11, DDC, RAP1B, MMP17, LGALS9C, NR2F2, GPR15LG, FAM228B, BROX,
ELOVL3, XPNPEP3, ZNF221, MRPL49, ARL1, GIT1, RPSA, MMS22L, TMEM130, ATP5MF-PTCD1, SCRG1, SGF29, SEC61G, GPC2, POU3F1, PXMP4, ANKRD11, ARHGAP11B, CMPK2, KCNH6, SOCS6, RPL37A, LYPD3, CRYGC, NSMCE4A,
CSF3R, ALG13, DUSP16, SELP, AGFG2, CCDC51, PLCD4, CHPT1, ADAMTS15, DBT, H1-8, FERMT1, SEMA3D, UBE2W, CTSO, MCRS1, SF3B2, DUSP13B, ZDHHC18, ROCK2, COLGALT2, CLPTM1L, KLHL11, GPN2, MICAL2,
C1orf226, WDR12, CFAP161, PARP16, MARCHF8, SINHCAF, TSHZ3, NUPR1, UBE2L5, TENT2, ALKBH6, BRD8, GPR180, TCF24, DIRAS1, ACSM5, PRKD2, NABP2, GABRE, PGPEP1, PRIMPOL, ST8SIA1, TM2D3, SPDYA, SLC7A6OS,
SMIM7, STX16, IL17RA, SPPL3, CHGA, COMT, MYB, ADPGK, C4orf46, CYSRT1, POMGNT1, H3C15, TRAM2, CASK, USP21, ANLN, GABARAPL1, VIPR2, POLR3C, OLIG3, CD300LD, CARF, ZNF367, CYP8B1, RFX8,
MZT2B, CKAP5, LYST, LRRC40, GPR82, PRKCI, CHRNB4, PBX2, DENR, SFMBT2, CARMIL1, DPH3, BCL9L, CPN2, WNT7A, CDS2, CEP128, DZIP3, GEM, GPT2, PCED1B, SCLT1, UFL1, RNF41, MRPL34,
PRELID2, S1PR4, GABPA, UBE2U, ETAA1, CCDC28A-AS1, FAM78B, NACA2, CYP4F11, SORL1, CDC5L, FHL2, HADHB, TMEM39B, SEPTIN12, CNOT3, DYNC2LI1, MTERF4, MOSPD1, EML3, FKBP14, STK24, UCHL3, GPR4, ADTRP,
NR4A1, CDC42, ZNF282, OR8B12, COMMD3-BMI1, CIC, SKIC3, ASPHD2, RFFL, ETV1, LRIG1, ETV6, LAT2, RETREG1, ATP6V1D, NATD1, CD151, NIT2, MAX, FAM53C, NR5A1, IFT22, MEF2C, ARHGEF10, GPR137C,
ZNF788P, ZNF26, ODAD2, GALT, KRTAP1-1, C3orf70, ORAI1, RPS4X, MAST4, CNP, ANKLE2, CHRNA3, ITGA11, GCHFR, KATNAL2, ATG14, FTSJ1, IP6K3, CACNA2D4, PDE6D, PLAT, PRDM9, THOC1, CASP7, TEX14,
EFNA5, TMEM184A, TIMM44, PARD3, DCUN1D3, C15orf61, CYP2C8, PTPN7, HS3ST2, SLC11A2, ARSB, SHISA5, ING1, EXD3, HNRNPC, GPC3, KIF18B, MOK, MED19, ATRNL1, UQCRC2, GPC5, COL6A6, ADIPOR2, TMEM78,
NEK6, BAK1, ZNF106, GALM, SDR9C7, SIRPA, FHDC1, FUNDC1, TTC24, CRYZ, PUF60, EYA4, DGKD, FLII, RAB21, FUZ, NDUFB8, RIOK2, VRK1, SLC13A3, ARHGEF18, PTGR1, LYPLA2, SGK3, NUP62,
TSPAN14, ACIN1, RTN4RL1, SETD4, CCDC9B, DIPK2B, LNPK, IER5L, ZRANB2, HLA-B, NMUR2, EML4, ARHGAP9, GALNT10, GUCA2B, PARP1, ST6GALNAC4, ACTR1B, RPL8, SIM1, SNX13, ALDH1L1, DHX32, GRSF1, PPP2R5B,
GPR55, DBP, SETD6, AKAP8L, SLC16A11, GTPBP8, LEPR, CWC22, JMY, ULBP3, ZNF780A, TOP2A, EXOSC6, AASDHPPT, PPP2R3A, USP16, MESD, ARIH2OS, NALF1, SLC26A8, RGS4, WHRN, CANX, FAM89A, VAMP3,
SULT6B1, LRTM3, RPL7A, PPIE, RNF220, AGTRAP, CSRNP2, TMEM222, DAXX, RPUSD2, DNAJB2, NR1I2, TSPO2, TXNDC2, C2orf76, MAFA, CCNI, RXFP4, RHBDL3, CDH4, SLC43A1, GLUL, KDM2A, NNT, MAP1S,
CADM2, AK7, MAT2B, ELMO2, ZNF606, PAXX, H2BC9, P4HTM, TLE3, POLA2, SEMA6B, TUBA4A, KAT8, CPSF1, LRRC8E, SH3BP1, CCL27, NF2, RGS16, RCL1, OR6C68, VEGFB, NUDT17, OTUD3, AEN,
PARP3, SYTL2, MPPE1, SLC38A8, RPRD1B, TACC1, TWIST1, ABI2, ZFY, UQCRHL, RIN3, VPS26C, SLK, IGHV3-72, SPCS3, TUSC2, PEX19, HAS2, DDX52, NKX1-2, AK4, NFE2L1, PPP1R13L, CASP9, CUTA,
SLC15A2, GDI2, ZNF761, LOC102723971, KRT10-AS1, NPY4R, NPAS3, ZSWIM9, ISM2, LEMD3, FOXQ1, PRPF40A, FOXF2, CAMK2A, NSUN4, SEC14L3, ZNF544, PRADC1, ZNF224, CCDC116, LRRC7, MYH13, TRBV14, PLCB4, F2R,
AKAP8, ZNRF1, ADORA2A, DDAH1, MLH1, SPATA12, NFIX, TRIML2, NUP188, VPS51, SSR1, DEFB103A, NAA15, DIP2A, BMP1, SOD2, ABHD17B, NEDD9, FSTL4, GFOD1, ID4, HADH, CENPH, RPL39L, FGD2,
AHSG, ABHD11, DCAF5, USP5, TRAPPC4, SAFB, PTGER4, DEMA1, CDYL, NGEF, ZNF513, UTP4, CHD3, PLK2, CNBD2, HBE1, BRI3, TMPRSS15, CLLU1, TSGA10, CCDC187, USP22, ST3GAL2, CD163, GLYATL3,
ZNF678, PCBD1, PAFAH2, CHST5, LAMA4, NXN, ABCB7, IFIT1, ACSBG2, GFRA3, CYSLTR2, ATP1A4, CA11, L3MBTL3, BNIP2, PNKP, MAEA, TK2, CASP8, ADGRA3, HSD11B2, MISP, RAD9A, WASHC5, CYP3A4,
RTEL1-TNFRSF6B, LCMT1, HARBI1, LNX2, RPS6KC1, LLPH, BOD1L1, TIMD4, COL4A6, ACBD4, CCL19, RNF227, ARRB2, SMO, SHISAL2A, IFT140, GFPT2, DPY19L2, PRX, CCK, PAK4, NDUFA1, DMXL2, NOL9, RBM22,
TOE1, IQSEC2, KDM8, SLC19A3, ABCC4, ABLIM1, LRP2BP, SLC9D1, RINL, ZC3H18, TRPM6, REXO4, TMEM278, DNASE1L1, BBIP1, DYM, SAA1, MTREX, PTP4A2, DRICH1, FMN2, TRAF6, RASAL2, WDR75, LAMTOR4,
DNAJC16, RANBP3, COXFA4, DELE1, FAM241A, CIITA, DRC8, MRGPRX3, XRCC2, RNASEK, RGS21, ALDH1A3, PCSK7, NCR2, RBP2, NUAK2, MPHOSPH10, ATF7IP, TBX10, STARD6, CAPN5, MATN1, CREB3, TENT4A, GPR25,
DLL3, NUFIP2, ENAM, ZMAT3, TATDN1, FAM234A, TEX12, PCBP3, DNAI3, SNAP47, ADAMTS9, ACTL8, SMG7, ALDOC, ERMP1, GPR37, NEDD8, PODXL, RRP36, HHATL, SDK1, MICOS10-NBL1, COL23A1, ABCG1, PUS7L,
ZNF391, LGALS1, IL17RD, UBE2D3, CYP4F22, ZNF785, ROBO1, SMIM35, RNF114, GABRR2, FMO1, TTLL13, FRAS1, PNRC2, CFAP141, PMP22, NDUFB5, TERF2IP, GALNT2, KLF13, CD44, LPIN1, JMJD8, DDX20, STEAP1B,
SERINC2, CYBC1, NFKB2, ARFGAP2, ZDHHC12, AARSD1, RGPD4, ATXN2, CCT8, GMEB2, EPB41, NT5DC1, RPL32, ZNF674, PASD1, ETV4, ERN1, RSRC2, SPIC, VILL, HAUS7, ACOT12, SIK1, RUNX1T1, RBBP6,
MCAT, SHROOM1, DAPK3, SYT14, POFUT4, ALDH1L2, LRCH4, TCTA, FSCN1, RPL36A-HNRNPH2, MAIP1, TRGV5, GRP, BSG, ADAM23, TREX2, PRKCA, TPD52L2, RIN1, CXCL17, EXD2, JAG1, CACYBP, GJA9, FGF6,
FARS2, IL19, MAP3K21, ANO7, TSR2, YAP1, TOMM22, POLR1H, MIER2, RILPL2, XPC, CDKN2B, PAPOLG, ACSF2, LMBRD1, AP3M1, RCAN3, ATXN1, KNG1, DHX33, DEGS1, ZNF804A, FCRL6, KCNQ1, PLSCR1,
NKG7, IQGAP1, MAN2C1, HLA-DMB, DMRTB1, SLC49A4, STOML1, IMMP1L, EHMT1, PTPN9, SIX3, UPF3B, FILIP1, SSTR1, ZNF625, USP34, GPATCH1, MTDH, RASAL1, SMIM11B, VCP, SERBP1, CA5B, TINAG, COL5A1,
KRTAP5-7, TES, RABL2B, S100A13, VIPR1, ZFYVE1, ITGA1, AOC3, HHIP, ACOT1, PPARA, KRABD1, RTP5, CCDC17, SSTR5, MYEF2, RPA3, BZW1, PYCR2, EXOSC7, CROCC2, DOCK4, SYNJ1, KIF3C, CHRNA5,
MYLIP, GOLGA6L2, DLST, CEP126, TMEM63A, TRO, PHAF1, SCARF2, KLHL25, TM4SF5, POMGNT2, RHPN2, CAB39L, TWF2, TMEM106A, KRTAP1-5, EIF2S1, RHOD, AMOTL1, TMEM212, PGAP2, FRS2, EPB42, SP4, OBI1,
HLA-DPB1, DPH5, GATA1, PPP1R26, VPS26B, RNFT2, LIPE, DTX1, SPNS3, TRGJP2, LRRC42, SNAI2, YPEL1, DIDO1, EFCAB12, OTOS, CHD1, SLC20A1, SLC25A48, PLEKHA3, TPCN1, MED29, CAPG, CCDC181, NPTN,
OR6C75, RASSF5, AIFM1, MRPS2, CLOCK, MYH2, ARHGEF4, LILRA2, PELI3, URM1, MAPK9, TRIM6, RABEP1, IGFBPL1, FAM171B, ST3GAL1, TNR, EPB41L4A, RAB11FIP4, LMO1, GPR33, PPP2R5E, DOC2A, KRT75, CA3,
STX11, SLC14A1, YDJC, RALGAPA1, PGBD1, HEATR1, COIL, NCOA1, SESN3, TFCP2L1, EBAG9, SART1, MLST8, CASD1, OR2V2, ARK2N, PARD3B, NKAPL, TOMM7, EIF2B2, ZNF425, ARL4C, RIMS2, TRAV20, GADD45G,
KLHL23, PCDH8, SLIRP, MGME1, OBSCN, ARMCX6, ZCRB1, NPW, MFSD2A, PSMD13, SCML4, MTHFS, SEC61A1, ZAR1L, DERL2, ELP1, FRMD1, CLEC4A, LRRC32, STK32C, HERC1, TNN, PATL1, GPBAR1, GAS1,
QTRT1, SLX9, COTL1, EEA1, RBMS2, HNRNPD, IGLV5-52, CHD7, FZD7, RPL36AL, NUP93, FUT4, HBZ, SH3BP5, ALKBH7, HEY2, LBR, ATP6V0B, PNPO, SLC25A51, KLHL15, GPD2, NLRP4, TRAJ7, TM4SF4,
SHMT1, CIMIP6, NFKBIE, KRT34, LEPROT, GAS2, THAP1, COG5, CHPF, HPS5, RCN2, TUBGCP5, TNFSF13B, SLC24A2, SCARF1, RPS11, PDE5A, VASH2, TAF1, ANXA7, DAG1, RMDN3, OTOA, POU3F2, C3orf85,
CLIC4, SEMA6C, PXT1, NDST3, CIMAP2, ZNF583, ARHGAP1, PPP4C, HES1, KCNK13, LILRA5, CHSY3, URGCP, PTGES3L, EIF4G2, SAXO5, ECHDC3, EIF3M, PYROXD1, CCN1, SORCS2, ASH2L, FOSL1, NMI, ATOX1,
THAP11, ARLN, SLC5A12, ITGAD, TIPARP, HLCS, TMCO5A, EPCAM, FBRS, ZNF37A, DTNA, TP53I13, STARD9, SLC35B4, HMGN2, CTPS1, ZFAND2B, CLGN, SDHAF1, DNASE2B, TATDN2, C3orf80, TYW3, KAT2A, SUPT7L,
NIFK, TBX20, SHD, ANKRD33, AKAP13, C8orf82, HEBP2, MOCS1, RABL6, SLC9B1, NHSL1, CIAO3, DPYS, ATF7IP2, PPP4R3A, E2F7, GRID2IP, RPS24, SLC27A1, EXOC8, ADAP1, KLHL42, RNASEH2C, MRPL30, CCL16,
ST7L, FLOT1, NAPB, GOPC, CCNT2, HNRNPA1, PLAC1, CCDC69, RPEL1, ESCO2, DHX34, GPAM, ARF1, ZNF620, PIH1D2, SNRPD1, CREBL2, OTUD7A, SSR4, COQ10A, CHUK, RDH11, ZNF700, DPH1, PIPOX,
BEST3, SHB, MBNL1, C8B, DDAH2, H2AC7, FAM174C, PHOSPHO2, PLA2G4B, MT-ATP6, G6PC1, PPIF, USH2A, CLEC4G, DCLK2, RHOA, ATP6V1B2, TEKTIP1, HRC, COPS3, MPP1, VPS50, RAB3D, CD248, WDR82,
UPF1, SUZ12, EHD1, CHST4, HIGD2B, PPP1R2C, GASK1A, RD3L, IL7R, PLK3, GMPS, JPT1, RSPH1, NCOA7, PTPA, ZMAT4, IL20, ST13, CEP41, ZNF354B, LRRC2, KLF5, TRIB3, ABCC1, KCNJ15,
SZRD1, FAM236C, TMCO6, RTN2, HDIP1, TRIM38, HR, ATP2B1, CDH3, TSN, NBEA, PRRC2B, RCE1, OXSM, OTULINL, PDZD7, CD200R1, GET1, COPS2, FBXW2, MCHR1, CRYBG1, RNF121, AKAP14, SRBD1,
OSTF1, PCTP, PRKAR2B, NPHP1, ICMT, DRAP1, SLC25A45, INSIG2, GALK2, CPNE6, LRP1, LAMTOR2, TSLIG3B, PKN2, CGGBP1, C1QL3, RETREG3, RPA1, LCE2B, UGT2B17, DYNLT5, COG1, ZMAT1, AHNAK, EBF4,
APBA3, CRB2, ISG15, JRK, TBC1D8, SMARCC2, RND3, CFL1, CORO7-PAM16, CAMSAP3, AHI1, SCEL, CTSH, STK35, KIRREL3, HACD2, SCIN, CD83, CYP2D6, INSYN2A, C17orf107, CLVS1, CPSF3, ATF4, MKRN3,
CBY1, NTMT2, DCN, GJA5, GBP1, PSIP1, ST8SIA3, SIRT3, TRMT61B, SLC22A8, PAQR3, ZNF623, RAPGEF6, EMC10, CX3CL1, COG3, BLOC1S3, FERRY3, GBP6, HAPLN1, DDX10, AP3B1, RSPH4A, HSD11B1, EPDR1,
CERK, ZNF143, FOXE1, CRKL, CREB3L4, PPM1H, ZBED1, EIF2AK1, NCF4, SLC26A10P, PTPN4, XCL1, IRX6, NOSTRIN, KIF20A, HOOK2, DLGAP1, ARID1B, IWS1, TRAPPC14, RNPEP, GALE, SDC4, TRAV2, SLC25A29,
ABCB1, QRICH1, RRAS, PPP1R3A, ZNF281, GPR157, ANO10, SLCO5A1, NKAIN2, ARL6IP6, MRPL21, BCHE, SS18, NOL4L, HGS, TRBV27, HOXD11, IL3, AP3S1, SLC22A17, NACC1, OR5B21, CUBN, CDH6, ZBTB7A,
SUCLA2, MAOA, C6orf120, OASL, HPSE2, TCN2, DPP10, UBE2E3, PSPH, IGSF6, ZNF841, SAAL1, BTF3L4, SIRT6, SAMD12, BAG2, DHCR7, ARID3A, ZFP36L2, SYMPK, KPNB1, GARS1, PLPP7, SCAP, ESR1,
UGT1A1, SEC11C, TTLL4, RD3, PEX14, SLC38A2, CALM1, PRR13, GPX8, DHX30, GPR18, SPNS2, GYG2, STBD1, SLA2, NRAS, EEF1E1, PDXDC1, PAIP2, TIPE3, NKAIN4, GMPPB, ENOPH1, PRRT3, PGD,
UBR4, GTF3A, MAP4K2, CD36, DET1, H2BC15, IL27, B3GALNT2, SRF, METTL25B, PRKCH, FPR3, UPF2, ICAM3, FBXO24, INTS3, DDIT4, EPOP, ZIK1, BTBD9, CCAR1, EXOSC1, ENTPD4, TRIM5, ERAS,
ANKRD33B, ERICH5, GPATCH8, TICAM2, GP2, PSMC4, PPP6R1, ZSCAN5B, CNPY2, EDIL3, SYT1, SH3RF3, PRIMA1, RHBDL2, ZNF17, TBX6, VPS4A, SYCE3, UBP1, ATRX, H4C7, DNAH2, EXOC3L1, RUBCN, NPBWR2,
KDSR, AFAP1, QSOX2, SORBS2, LEUTX, AJAP1, FAM222B, MRPL54, HIC2, OAZ3, PRDX5, CCDC150, LBP, NOTCH3, ENPP2, AIFM3, ZZEF1, CFAP70, NGRN, OR52Z1, LRRC75A, IL20RB, HLA-DQB2, ERP29, LEFTY1,
APBB2, CDC42EP4, TRAF2, ARHGEF3, SLC30A5, CDT1, RORA, PATZ1, BRPF3, POLR3K, HACL1, VGLL4, MATN2, TM4SF20, PPP1R3D, FLYWCH1, NOL11, SLTM, SYNGR2, MRPL18, HCAR2, HERC4, OR4K13, SPATA13, DCTN5,
RFC5, TECTA, MRPS27, HMGXB3, APOD, LCE2D, CAMK2N2, GTF2I, LARP6, PER2, TEFM, CCNG2, PGPEP1L, ANKRD2, BORCS5, CARD19, CHCHD10, PCBD2, SBK1, WDR36, FSD1L, PREX2, CCSAP, ATP5MJ, CRX,
NAA80, IRAK1, STAT5A, FAM204A, F11R, ELK3, SULT1B1, JCHAIN, ASS1, KCNK18, CLDN19, CCR5, LYRM4, CFAP99, SLC68A1, THSD7A, NBPF11, GALNT11, TGIF2, RPL35A, FSD1, HSPA2, COX17, C18orf54, SLC24A4,
CHKB, AURKB, C1QTNF6, SMARCAD1, SULT1C4, ATP6V1A, DDX19B, CPQ, METTL18, AXIN1, PWP1, CTNS, ANKRD37, NPSR1, SPIRE2, CDA, TMEM218, ERRFI1, GOLGA2, KTI12, CCDC175, NICN1, GLYAT, MPV17, ZNF280A,
RB1, UAP1, AMOTL2, WWC1, BMP10, KRT8, PRSS56, CAGE1, ATG7, PSTPIP2, STING1, BTG1, CXCL5, SHMT2, IGSF23, RRN3, GRPEL1, ABCG8, ERH, ZGRF1, SYK, THOC7, PRORP, USP37, ZNF189,
B3GAT1, VDAC2, ZNF396, ANTXR2, TCERG1, PALM, MISO1, LDHB, AREG, H2AC25, MAT1A, SCTR, CWH43, OR5B12, RPL7L1, CCDC71L, PEG10, MTIF2, CHST11, GPR88, SLC25A5, PPP1R9B, RHCG, ITIH3, SNRPF,
SELENON, TWIST2, SLC8A3, ELAPOR1, CHIC1, RAB8B, NDUFB6, BECN1, MPO, MAP2K2, SOX4, QNG1, MRO, ZNF165, CCDC61, DEFB112, FNDC1, PGM2, C2CD4C, LCORL, RAPGEF2, LOC441493, GLG1, CD3G, NINJ2,
XPA, PABPC5, SYNE2, CRYBG3, SLC36A3, FBXL5, VN1R1, C2orf81, FAM187B, KRTAP4-5, ARC, NSMF, FRMD7, MUSTN1, MLLT11, SLAMF1, ITIH4, GLUD1, OCC1, SIPA1L2, ELL2, SLC24A3, RPS26, SLC34A1, PRPF8,
GAB3, AGPAT4, FOXN2, IL1R1, NXF1, ZC3H10, RAET1E, TLN1, LRRC8D, LAMP1, MARK4, TRAV14DV4, CD70, FRMPD2, CENPO, SPAG1, HCCS, MYO6, FOXD2, FAIM, CCBE1, CCDC7, ASAP3, SYNGR3, UNC13B,
ADCY7, MYO1F, SCFD2, SLC60A2, DPP8, STARD7, LIN9, USP32, S100Z, PRC1, HRH4, LHX6, CTSB, ETS2, LIMD1, ARHGAP29, MAGOH, ULK1, NPEPPS, ZNF16, GTF2H2C, CACNA1D, EPHX1, CORO2B, SLC7A13,
SLC9A4, SNX22, ZNF530, CPLANE2, ZSCAN20, RIOK3, SPATS2L, SERGEF, SRARP, VRK2, IFIT3, ZNF503, CYP2A7, RAF1, TYSND1, NELFB, EIF5B, ARMC12, PTCHD1, RCN1, NUDT8, UBE2F-SCLY, MCM7, PGGHG, ANKFN1,
ARHGAP28, NUBP1, DNMT3A, IL38, NDE1, ASPN, ZNF888, SOD1, TAP1, RCC1L, DHRS4, SREBF1, FOXRED1, VNN2, ARL17A, ZNF781, SLCO4A1, MPHOSPH6, BIK, PLK4, RAD51AP2, OSGEP, SFI1, FSAF1, ZNF496,
RFLNA, HTR2A, EPB41L4B, ZNG1B, SPTY2D1, VGLL3, MRPS18C, CFAP97D1, TIA1, ATAD1, STRN, NXT2, CTU2, TBC1D25, PEX12, DLEU7, COQ3, CRYBB1, PAICS, CBLIF, FUT1, KLHL36, HOXA10, IGF2BP2, ZNF350,
PCSK5, SCAND1, B4GALT6, CORO2A, C1orf162, RHBDF2, SUCLG1, SIT1, DOHH, SZT2, TJP2, CITED2, PLXND1, DRG2, RHO, NUDT14, FAM76B, ALDH9A1, CNTN4, IKZF4, SNX33, BAIAP2L1, DOCK2, ABCA9, RINT1,
SH3KBP1, EMCN, BNIP3L, TMTC2, ITGB6, ZNF517, PRSS48, RAB3GAP2, GATD3B, RPS5, ZNF20, PPP1R3G, OARD1, FAM162B, CDC7, NAT10, GRIA2, WDR48, RNASE8, HSPA12A, AKAP3, SFMBT1, GPR183, NKX2-3, CST8,
CRCP, PARP8, GSTM1, KAT5, RANBP6, PTPN21, CUL7, SCAMP3, AP3D1, AFDN, GGT7, GTF3C3, KLHDC8B, TECR, TMEM41B, CDH22, HS6ST1, SLC26A1, CCDC136, MS4A6A, NOL7, STXBP5L, STMN4, MIIP, SSMEM1,
STARD5, PRCD, BPHL, CFH, TRMU, NCKAP1L, ACVR2A, CABP7, SLIRP-OT1, ITPK1, SPDL1, MATCAP2, MORC2, SMAD7, CCDC14, TGFBR3L, HDHD5, SLC49A3, PIWIL3, RAD21, HAUS8, EDDM3A, ZBTB4, KIF11, SERPINB8,
IQUB, LSM5, EIF1, PCYT1B, RAB7A, PPP1R2, RPL7, DDIT3, PRKCZ, RPL30, TECPR2, DPM2, METTL4, PDGFRA, SATB1, PRIM2, SHPK, FBXL6, RBMX, MPHOSPH9, SCYL3, BAG6, RPS3A, ABHD5, LGALS2,
FMR1, FCF1, VGF, H2AC18, RBFOX3, CRMP1, EIF4G1, HELZ2, GLYCTK, MRPL46, ZNF605, GUCY2C, PLD6, CD9, INTS15, NEBL, WDR83OS, FAM53B, TNFSF11, H2BC18, PPP6C, ENTPD7, MRPS31, MC5R, CBX5,
HMG20A, TMEM268, SLC22A31, DHX57, WNT3, HSPA1A, TEPSIN, IFT46, NKX6-1, OXGR1, OBSCN-AS1, DCAF1, VWA8, FGF16, EYA3, ASH1L, MOAP1, ROPN1, MBD6, MAP9, HPF1, CLMP, PPHLN1, PXDC1, TMEM258,
PSME3, CAPN8, TTBK1, PTP4A3, LIMK1, ZNF184, NAMPT, SH3TC1, ZFP41, IDO2, GBP7, BAHCC1, USP13, MLNR, VWA7, CCDC197, STOX2, NME3, TBC1D8B, CCDC102A, ADGRD2, RPS13, ZNF684, TMEM74, MGAT2,
RPLP2, C14orf119, TRAPPC2, ZNF611, MCFD2, MCAM, MORC1, DUSP2, ETV7, PTF1A, SLC35A1, PSMD7, ZBTB44, ACSM3, WWTR1, A4GALT, APBB3, TRBV15, ZNF385C, ENPP3, CHMP6, COBL, TMSB10, HMGB1, ATP2A1,
FBXL14, AVL9, C1orf54, ZDHHC2, CHD6, P3H3, ERMARD, SLC31A1, IL20RA, SLC36A1, ADHFE1, CDS1, PFDN6, ITGBL1, RNASE11, BAZ2A, ISOC1, TMPRSS5, NIBAN3, C1S, MBD3, MSH2, CATSPERB, SLC16A3, TBC1D30,
MYO15A, ZNF275, VCPIP1, TESMIN, FTSJ3, C20orf96, FCRL1, MFNG, SLC26A3, RARS1, YPEL3, ZNF608, MRPS17, ZMYND15, H2AC20, ZG16, ZNF581, ANKDD1B, STOM, AGPS, ZNF273, ITIH6, UPK3B, CTBP2, FGF5,
SRPK2, BMAL2, DNAJB6, ABCE1, IFRD2, MTMR11, PIGT, GPX6, RRP7A, ZUP1, BANF1, GLRB, ZNF497, RASSF8, BACH2, GSC, COLEC10, SLC51B, PLCL1, PHACTR2, ZNF865, WFDC9, SPINK1, CPED1, RNF20,
SYNPR, C16orf96, RAP2B, RBBP4, OSBPL10, CLIP2, TTC28, ETNK2, C2CD2L, RNF5, STRN4, BRWD1, MYL6B, TXNDC11, MTARC1, B4GALT1, PIGP, TK1, TEP1, RAB11FIP2, SMIM19, C19orf25, TMPRSS6, GNA14, VEZF1,
WNT9B, LARP4B, TMEM160, CDR2L, NPC1, TEX9, ACTR6, URI1, PSG5, NCF1, QRICH2, PIP4P1, CYP2E1, CAND1, RRAS2, POLR3H, GHDC, STXBP5, MLF1, PIGC, STK32A, PUS7, PHC1, TCEAL8, ASL,
CDH18, ROR2, NSRP1, TLR5, WDR90, PTPN11, ABAT, PHACTR1, ANKLE1, ACTN3, PRNT, ZNF799, GCH1, MARCHF6, NAALAD2, THOP1, P2RX1, PNMA8C, LRRC45, ERFL, CEP57L1, TMEM198, ZFAND4, SMURF1, SH3PXD2A,
SPG21, ZNF804B, BRF1, ZDHHC19, C3orf38, CRADD, FHL3, CSNK2A2IP, PRDX2, MRPL12, BCO1, ADGRF2P, DNAJB14, SMIM13, DDX46, EXTL3, TECPR1, FMC1, CDK9, TOPORS, RLN3, MYCBP, PAQR5, COL6A2, TAOK1,
GDPGP1, MRPS23, SPAG17, SPATA18, VWC2L, MEPCE, SPAG7, PYCR3, TUBA8, CYP3A43, ADAD2, OR10G3, USF3, PPOX, ZNF385D, HENMT1, DGKA, MED20, DSP, TMEM107, ZNF160, MAPRE1, CARD8, CIPC, TTYH1,
TMEM161A, EPN1, ITGA10, MT-ND5, DDX6, ZNF547, VTI1A, TNIP2, ANXA9, NXPH2, PTPRC, SVIL, TEX35, NDUFV3, LRRC14B, ZNF696, CLDN4, OR1I1, ACYP2, NUDC, ZNF404, KAT6B, CSKMT, TNFRSF10A, GPHN,
HECTD1, OCRL, SPOCK1, SOCS4, BLOC1S2, PLGRKT, ACTR10, RHCE, UNC80, PHYH, TTI2, SLC13A2, CES1, MSRB1, HM13, RENBP, IVD, SLC4A7, ENTPD6, CYP39A1, SPNS1, RAB11A, USP45, PLPP5, PGLS,
ZMPSTE24, ACAA1, GPR15, PDZD2, FBXL16, PIGBOS1, TBC1D17, PCDHGC3, FKBP5, BTAF1, DENND3, USP25, KCND3, C3AR1, NHLRC2, IGLV1-51, ARF5, SLC25A17, EOMES, MCM4, KCNH4, PLEKHB2, TNS3, CCND1, TMEM8B,
ST3GAL6, FFAR4, PHF23, ACADVL, NFKBIL1, THAP12, CATSPERE, HERPUD1, IGLV2-8, HNRNPU, RPL10A, PFDN5, INHBE, CUEDC1, TCF12, SH2D1B, LTBP4, EIF4B, LDLRAD3, RAB19, ACAP2, CAT, GSTA1, NMNAT3, BCAT1,
SUPV3L1, RSU1, COL9A1, DNAJC15, SLC35A5, SF3B6, CCDC92, SMDT1, ZNF19, MRPL37, E2F3, EZHIP, SIGLEC11, TSC22D4, CPA1, THRB, SH3RF2, ZCCHC10, FAM91A1, ZNF429, ELMO1, GTF2B, NR3C2, ANKRD49, SEMA3C,
DNAAF9, CDC34, MED14, FKBP6, NRBF2, EEF1G, H2BC21, UBR1, SAXO2, NRG2, ELP5, FOS, AMOT, PKP4, ZDHHC16, SYBU, SCN10A, ZFTRAF1, MBL2, SULF1, ATAD3A, IL13RA2, FTL, ADCY10, SCAPER,
RAB38, TADA1, LYSMD1, CD200, SFXN5, CYP26A1, HOXB7, FXR1, CD302, TFIP11, SCML2, ACAT2, BRINP2, NOLC1, IFITM1, MICALL1, TMEM45B, BUD31, TRAJ56, CA12, ZNF879, HELLS, DNAJB13, ICAM4, APOC4,
GPR85, ANKRD50, NKIRAS1, FANCL, FAM120AOS, PCNX2, RPS20, ARHGEF19, BAG5, NDUFA7, NANOGNB, SLC25A36, TRNP1, JAM3, NEDD1, GSDME, LAMTOR1, MAK, GSDMB, ZRANB3, CCDC22, DKK3, AR, CTNNA3, ZNF512B,
NHS, TMEM184C, CALB2, FERMT3, PARP15, TYRO3, VEPH1, RAB43, SHANK1, KCNJ2, LGR6, ADAM10, SAP30L, BEND4, NAT2, SMCO2, ITGB4, NRXN1, AFMID, SLC60A1, ARHGEF38, JMJD1C, EGFR, RCAN1, ABCG2,
KRABD5, CNDP2, PABPN1, PRDM10, SARNP, RPP38, ANKRD30BL, SMARCD2, DRC12, GEMIN8, TMEM158, NHSL3, GDA, MRRF, PHF3, POMT1, FBXO11, EP400P1, GULP1, HES6, PAQR4, SLC10A4, KCTD6, TAFA1, SLU7,
DENND6B, MRPS18A, NR4A3, RMND5A, DUSP7, TMEM41A, CTDSP1, ZNF721, PLAGL1, RC3H2, NETO2, GLO1, HMGCS1, DPP9, ERAP2, EXOC5, IGSF11, ZNF18, ARL4A, MAP3K14, DPF3, SLC28A3, ANKRD18A, PAX3, USP18,
TMBIM4, SRGAP1, MYLK, PWWP3A, SLC8A1, DTWD1, HPX, MIPOL1, LAT, PKM, TCEA1, TMOD4, ALG8, WFIKKN2, MROH8, ZER1, IL15RA, MFF, NUSAP1, UMAD1, ARHGEF39, RSPRY1, ANKRD24, RAB11FIP3, CWC15,
WDR53, HLX, MT-ND4, TLK2, RNF32, PIGU, MITD1, TM4SF18, NOTO, CYP27C1, PGM3, COQ7, LACC1, CFHR3, ZNF778, GCNT1, NHLRC3, SARDH, MACC1, SLC38A12, MRPS28, TMEM79, EPHA1, HAT1, TNNT2,
ANKRD35, YIPF6, MAPK8IP2, BCKDK, LHPP, IGLJ3, CCNB1, CAST, CLEC12B, JHY, MNMIP1, CAPN14, ORC5, TMEM215, BLZF1, LBHD1, QKI, MMP12, ADORA1, DSCR4, ADRA2C, MPIG6B, CSAD, BLTP3A, GAPT,
ECSIT, LINC02914, HGH1, ACTG2, RAB2B, CHTOP, S100A8, HES7, DGAT2, SH3RF1, CHCHD1, RFXAP, MARCOL, PANK1, IDH3B, INHA, RFLNB, CELF2, ERICH6, CBLB, AVP, PLEKHS1, SEPTIN9, GINS3, RSAD1,
SNAPC3, PIK3AP1, IL18, LRRC4C, SLC66A1LP, RNF7, FLCN, TMEM219, ALDH18A1, RPGR, MROH5, VGLL2, PROCR, CRISP2, ANKRD66, CD4, SOWAHB, SCMH1, MTPN, ANO8, HIPK2, GNA15, TLCD3A, PLPP6, SEMA4F,
DYDC2, RBFA, LIPC, HAX1, FGF13, GIMAP5, SLC2A7, GPA33, PID1, PIGK, GNE, CHRNB1, GOLGA1, B4GALT3, TLR3, C8orf33, RARA, BMX, C11orf91, HFE, CHMP1A, ARL2BP, DECR2, CNKSR1, GID4,
C6orf132, TULP2, UBXN1, CSPG4, EIF4E, OR52B6, LRP10, KCNIP1, MBLAC1, ESS2, SH2B3, CNTD1, CRYBA4, CLDN2, C17orf75, ATAD2, ACOX2, BLNK, PDGFD, HVCN1, SPATS1, FASTKD3, FAABTP, BANF2, COX5B,
TAGLN2, EXT2, SLC25A39, TRIO, TAF3, ATP5F1B, LMAN1, SP5, MFSD2B, MRPL10, YY1AP1, CRNKL1, THYN1, GRB10, ZNF568, CNEP1R1, XRCC3, DBNDD1, NUDT1, UNCX, EEIG2, DLEU1, TERF1, LINC02694, FBXO44,
SCGB2A1, DENND2B, FAM133B, CXCR4, GCSAML, ARMC6, RTF2, OPA3, RABIF, SLC9A9, CYP2R1, RIMS4, USP31, SPMIP2, PSMG2, CDC25B, USP24, FBXO4, PNLIPRP1, RPS6KA5, FMNL3, SACK1G, CSRP1, GRIA1, PRR23C,
TMEM67, PHYKPL, STX8, IGFBP1, WIPI1, TET3, ARHGAP17, RANBP10, OPTN, CCR4, EIF2D, CTR9, ZNF692, STAC, SIGIRR, CECR2, TRPM4, GREB1, ACKR4, ARPIN-AP3S2, TTC7A, IFITM3, ATP6V0A1, NAA40, TRIR,
FANCD2, DEFB136, NRM, ADGRG1, THAP6, ARPC5, MRPL22, PEX2, HRG, C8orf34, ZBTB48, FKSG49, BNIP1, DIO2, ITGB3BP, TOMM70, GADD45GIP1, ZNF302, TRAV13-1, NAV3, JUN, KLHDC4, ACP5, LPIN2, PTK6,
ADAM28, SLX4IP, CD300LG, ARHGAP19, CDPF1, ADGRL1, TMEM156, DHX35, FAM194C, SOCS2, LAMB4, KLKB1, UPK3A, NR2C2, CPNE5, FTCDNL1, SLC26A2, SCN11A, MYL12A, NRBP2, TRIM16L, INAFM1, PITHD1, NUDT6, MVB12A,
CLPX, KLHL7, TSPAN6, MSI2, SP6, MRPL1, USP3, FBXO9, KBTBD13, LEPROTL1, AKR1D1, SAMD11, JAZF1, RGS2, TMT1A, LIMCH1, VWCE, TFAP2A, EFNB1, LOXHD1, POLR2J2, PLN, BEGAIN, KCNJ10, KHDC4,
ATG4B, RUNDC3A, NOA1, TTC16, PLIN3, PSMB2, GADD45A, PCMTD1, FARSB, CCL3L1, PPP4R4, ANKRD36, SYT7, SERPINC1, FAM120C, KLHL30, DNAH10OS, LRRFIP1, ASIC1, EVI5, PTOV1, ACOT8, CCDC30, IL2RB, PCDH18,
ASGR1, DLL1, DDX60, GNB1, CPB2, SCYL1, DGKQ, AGTR2, DSEL, SHANK3, KCTD1, HAPSTR1, RPL34, TLL2, TOX, PSMG3, ACAT1, COPB2, LRRC59, COL4A2, SPATA24, LRRC63, HOXD1, MRPS16, LRCH1,
SYNE1, KPNA7, GTPBP2, C6orf58, AMIGO3, LPP, PDLIM5, VDAC1, CNNM2, ABHD12, PROZ, CEP85, RALBP1, GAS7, TM4SF19, RNF31, CSGALNACT2, NR2C2AP, IGLV3-21, TRBV7-3, PFKFB1, TRIM26, PRR11, TSNARE1, GPX3,
BRMS1L, CHRDL2, LARS1, NDUFS7, RBM23, MIR1915HG, FGR, PKP1, PHEX, CLIP4, IGHV4-34, TCEA2, SHE, ZNF366, MORN3, WWC2, ARFGEF1, PDCD5, HILPDA, DLK1, KBTBD2, HS6ST2, KIF25, PDPK1, TMEM138,
TAF15, ANAPC15, ZG16B, DGKI, OTOL1, ACSL3, FIBIN, MED30, WFS1, MARVELD2, LRP8, SAMTOR, MAP1LC3B2, CFAP300, TMEM191C, UACA, XPO5, NCAPD2, SLC47A2, FCRLB, ZBTB8A, NTHL1, PIP4P2, LRRC37A3, ARIH2,
RNF225, GRAMD4, HUS1, PCSK9, ORC3, CD200R1L, VSX1, GPC6, NRIP2, PRMT8, DNAAF3, LASP1, SH3BP2, RNF212B, ATP10B, CCDC144NL, AGXT2, SDC1, AGPAT3, PTGIS, UQCRC1, IGFBP6, VBP1, AAR2, SNAP91,
BTBD1, CDK18, ST14, ZNF92, GRAP2, CHST3, ZFP69B, AKAP5, FRMD4A, AKT2, ANKS4B, KRTAP5-11, AHRR, ZNF575, SIX2, SLC7A1, ZC3H11B, AGT, UMODL1, NUTM1, IGLV3-9, MPP3, PISD, ANKRD16, ELANE,
CYP4F2, PIWIL4, RRAGD, PTPRN2, SYAP1, ALPK3, TAFAZZIN, KIF26A, MTUS1, TMEM202, UNC13D, CENPP, DNAJC8, ZNF185, CAV2, TIAM1, ASB18, APBB1, CLEC4E, CYLD, PSME4, UHRF1, CA8, IFT70A, TBCEL,
SETMAR, SMG8, PINK1, PIM1, HERC6, ANAPC10, NEURL1, GPR21, RXFP3, TMEM190, ZNF514, SEMA4G, MLN, SH2D5, PRICKLE1, CACNB1, EIF2A, ABCF1, TPRG1, RASSF6, ZNF208, RUSC2, SMPDL3B, TMPRSS11F, TMPRSS3,
PRKAB2, PRR14L, MEST, TPRKB, NLRC4, KIF13B, RTRAF, KLHDC10, SNX21, ZFYVE9, TXN, PRRT1B, SLC12A8, TANC2, ERCC3, SMCHD1, NAV2, NT5M, PCDH10, BCL6B, PHTF1, ABHD6, SH3BGRL2, KCTD13, BPGM,
KIF4A, HIF1A, ATP1A3, YWHAB, STRAP, PSAP, AP2A2, PNMA2, ZBTB16, CBFB, SERPINA12, AGAP2, TMEM233, MANBAL, TROAP, EXOSC10, MOCS3, BCDIN3D, CETP, TMEM63C, PCMT1, LDLRAD4, MAPKAPK2, TSACC, SEPTIN10,
BIN3, TAX1BP3, CRIP2, DNAJC27, SOCS1, LPAR5, ATP10A, GLS, RGN, ZSWIM2, ATP2A2, DDX23, TBCC, PLXNB3, TMEM106B, MGST2, C1QL2, BCAT2, ZMIZ1, LAMB2, GCSAM, PRXL2B, THADA, UTRN, SEMA4A,
SEC61A2, PRKAB1, CCDC178, SLC2A4, NMU, C2CD2, DGKB, CCRL2, CLIP1, TRBV11-3, ATL3, AASS, DHTKD1, KIT, SLC28A2, NSG2, ACTRT1, FBN1, TMEM129, RPS23, CCDC190, ZSCAN5A, ERVMER34-1, NCBP1, ADGRG7,
SLC25A19, ATPSCKMT, NTRK3, DAB2, KSR1, THUMPD3, MOB3C, RAP1GAP, H2AC11, NBL1, SNX24, IKBKB, ZNF446, AP1G1, RASA4B, TYMS, SPRED1, MRPL13, MAP4K3, HAL, GRK6, POLRMT, LY96, TNS2, RNF39,
PQBP1, FCHO2, SH3YL1, PTPN20, MTNAP1, SLC35D2, SHPRH, BCL2A1, CKAP2, CFTR, TRIQK, TSEN54, MED8, CCNE2, E2F1, CC2D1A, HYAL1, TRMT11, HNRNPR, FGF10, DCST2, ZMYM1, DYRK1A, SMUG1, COX4I2,
PACC1, ANGPTL1, POLR3D, SCHIP1, CALD1, MELTF, EMX2, HOXC4, SELPLG, RPL36A, NYAP2, SBF2, MAN1C1, HSPE1, CMBL, FBLN1, KRT5, SNX17, CCDC81, IRAK4, HTR3B, RESP18, BDP1, MINDY2, BCAP29,
HSDL2, TRIAP1, CAP1, R3HCC1L, PLCH1, SPRED3, AP1G2, NUCKS1, STARD3, EBF3, SLC39A9, MED27, IL1RN, ACOT9, KLHL8, CPD, SLC25A15, DOK6, ZFP28, NPPB, CD99, PYGM, TSC2, PROB1, GATC,
RPS6KB1, ITGB7, RSKR, SEPTIN6, PRSS3, DIO1, CDC42SE2, SLC3A2, FBXW10, MET, PCLO, SCCPDH, PLPP3, DNAJC19, BLK, MPPED1, CD226, GTF3C5, SHC4, S100A10, SLC30A3, PARP9, ENPP4, NUP98, CERS2,
ZDHHC6, CROT, P2RY1, PHF20L1, PAPOLA, PSMA7, ZFC3H1, TDP1, SRC, ARTN, AKAP19, DDX4, IFT172, NDUFA5, UBAP1L, HSD17B14, ACTN2, ASDURF, ZDHHC4, PRRC1, CCDC138, TFF1, MRPS26, MRPL3, PORCN,
EEF1E1-BLOC1S5, HBQ1, VSNL1, ABHD3, CCN5, TMPRSS2, THAP4, CALML3, IVNS1ABP, RNF38, INSL3, ZFP14, DPP6, TINAGL1, LTV1, MAFG, SLC25A53, CDH20, DLG4, NADK2, ENSA, BCAR1, UNK, DNAH14, RAPH1

Transcription factor: CEBPA (CCAAT enhancer binding protein alpha)
